chemical compound accumulation: increased (alpha,alpha-trehalose)
Saccharomyces cerevisiae S288C, Saccharomyces Genome Database phenotype annotations

Parent terms: is a chemical compound accumulation: increased

Genes whose perturbation gives this phenotype (1):
- SIR2 (NAD-dependent histone deacetylase SIR2): reduction of function, classical genetics PMID:31153040
